acetylcholine transmembrane transporter activity
Canis lupus familiaris, Gene Ontology annotations

Enables the transfer of acetylcholine from one side of a membrane to the other. Acetylcholine is an acetic acid ester of the organic base choline and functions as a neurotransmitter, released at the synapses of parasympathetic nerves and at neuromuscular junctions.

Identifier: GO:0005277
Parent terms: is a neurotransmitter transmembrane transporter activity; is a acetate ester transmembrane transporter activity
Child terms with annotated genes: acetylcholine:proton antiporter activity (1)
Aspect: molecular function
Evidence codes: IEA electronic annotation

Genes annotated directly (3):
- SLC18A3 (solute carrier family 18 member A3): enables, IEA
- SLC22A1 (solute carrier family 22 member 1): enables, IEA
- SLC22A2 (solute carrier family 22 member 2): enables, IEA
